Organism: Danio rerio
Source: Gene Ontology annotations
Aspect: biological process
Evidence codes: IBA biological aspect of ancestor; IMP mutant phenotype

Genes annotated directly (3):
- ogg1 (8-oxoguanine DNA glycosylase): acts upstream of or within, IMP PMID:24075420
- snap29 (synaptosome associated protein 29): acts upstream of or within, IMP PMID:30718891
- usp48 (ubiquitin specific peptidase 48): acts upstream of or within, IMP PMID:34059922

Genes annotated directly: involved in, IBA (7):
camk2g1, gsk3ba, gsk3bb, kif26ab, ndel1a, ndel1b, zgc:162872

Further genes annotated to more specific terms (83):
tiam1b, hecw1b, jupa, cisha, ulk2, plxnb3, rmc1, l1camb, spast, clcf1, obsl1b, tenm3, arhgap32a, col15a1b, lzts3a, twf2b, sema3e, efhc2, lzts1, epha4a, lrrc4cb, clstn1, bicdl1, dpysl3, mapk14a,
pacsin1b, mycbp2, hecw2b, plxna3, vax1, minar1, sarm1, dscamb, mxra5a, arhgap35a, slit3, sbf1, tncb, stk24b, dpysl2b, vax2, nsmfb, tenm4, cdh2, caprin2, sox2, atoh7, metrn, pak1, slc1a4,
dip2ba, best1, tiam2b, plxnc1, arhgap33, cntf, fignl2, abl2, rapgef1a, chodl, lzts3b, arhgap32b, pacsin1a, sfpq, ephb3a, l1cama, kndc1, shtn1, bcl11ab, pik3ca, rbpms2a, reep1, casp9, plxnb1a, sipa1l1,
arhgap35b, epha4b, rapgef1b, gan, arhgap44a, sez6a, pard3ab, srp54

GO term: regulation of neuron projection development
Any process that modulates the rate, frequency or extent of neuron projection development. Neuron projection development is the process whose specific outcome is the progression of a neuron projection over time, from its formation to the mature structure. A neuron projection is any process extending from a neural cell, such as axons or dendrites (collectively called neurites).
Identifier: GO:0010975
Parent terms: is a regulation of plasma membrane bounded cell projection organization
Regulates: regulates neuron projection development
Child terms with annotated genes: positive regulation of neuron projection development (14); negative regulation of neuron projection development (10); regulation of axonogenesis (38); regulation of dendrite development (12); regulation of dendritic spine morphogenesis (8); regulation of neuron projection regeneration (10); regulation of axon guidance (12)
